Organism: Homo sapiens
Source: Probes & Drugs

Targets (4):
- CYP3A4 (cytochrome P450 family 3 subfamily A member 4): biochemical pActivity 4.5
- KMT2A (lysine methyltransferase 2A): biochemical pActivity 4.85
- LMNA (lamin A/C): biochemical pActivity 4.85
- MEN1 (menin 1): biochemical pActivity 4.85

Compound: FLORFENICOL
